# positive regulation of cell proliferation involved in kidney development (GO:1901724)

Organism: Mus musculus
Source: miEAA, GO Annotations indirect mature

microRNAs (11):
- mmu-miR-329-3p
- mmu-miR-615-5p
- mmu-miR-370-3p
- mmu-miR-3074-5p
- mmu-miR-1198-5p
- mmu-miR-362-3p
- mmu-let-7a-5p
- mmu-let-7c-5p
- mmu-miR-717
- mmu-miR-383-5p
- mmu-miR-125b-5p
